Curated Gene Ontology annotations of one organism
Evidence codes: ISS sequence or structural similarity

host cell plasma membrane (cellular component, GO:0020002)
- P17517 (Structural polyprotein): located in, ISS

virion membrane (cellular component, GO:0055036)
- P17517: located in, ISS

Organism: Ross river virus (STRAIN 213970)
